decreased nerve fiber response intensity
Rattus norvegicus, Rat Genome Database, Mammalian Phenotype annotations

reduction in the value for changes in the degree of de- or hyperpolarization or number of action potentials in response to a specific stimulus recorded in a single or several nerve fiber(s)

Identifier: MP:0003481
Synonyms: decreased nerve fibre response intensity; reduced nerve fiber response intensity; reduced nerve fibre response intensity
Parent terms: is a abnormal nerve fiber response intensity

Genes whose perturbation gives this phenotype (1):
- Hcn1 (hyperpolarization-activated cyclic nucleotide-gated potassium channel 1): PMID:30408474
